hsa-miR-106b-5p
Homo sapiens, ENCORI (starBase), predicted sites supported by Argonaute CLIP-seq

Targets (2703):
STAT1, LRRC20, CTSB, PRR14L, STYX, SLC29A2, PTPRT, CARHSP1, E2F2, PYURF, PRKD3, ZMYND11, TIMP3, FITM2, C6orf62, KLF9, YWHAB, PIGM, STC2, PRR15, FNBP4, DARS1, KDM2A, MED23, RNF4,
VDAC1, BNIP3L, CEBPD, PTPRN2, TCF4, MAP3K2, ANKRD12, C9orf40, XBP1, APPBP2, ZNF496, TSLIG2, ZNF704, MFN1, MN1, TXNDC12, CDC42SE2, TSG101, SRCIN1, WDR36, LSM12, VMA21, RFK, SGMS1, RPL17-C18orf32,
EEIG1, TMPO, MTPAP, METTL14, ERO1A, RSRC2, MEGF9, AIDA, BCLAF1, SACS, NOTCH2, C3orf52, IPCEF1, PRKAR1A, PDE4A, PROX1, ZNF107, ITPRIP, GLCE, NEMP1, FAM168A, SDHAF2, ZC3H14, EXPH5, GATAD1,
SEPTIN8, GOLPH3, PPP2CA, MPZL2, THBD, TMOD2, ZNF738, CCDC6, SASH1, KIF11, PAM, FOXD1, GMCL1, HTRA2, FMNL2, UBXN2A, LPGAT1, RPL27A, CAV1, ZBTB20, FOXF2, ZBTB33, NFIB, RGL1, CDC42BPB,
CCSAP, COQ7, MFAP3L, PHC3, SEMA4B, C6orf120, POU3F2, AEBP2, DICER1, ATP2B1, DNM3, GOSR2, NR5A2, MACIR, THEM4, KLF3, RNF144A, WASF3, PLXNA2, MAP4K3, ADI1, TAOK1, GK5, MSL1, RALA,
PAWR, ANKRD33B, ZZZ3, ALG13, KPNA1, YTHDC1, RNPS1, RRM2, PTBP1, FURIN, TNFRSF1B, EIF4H, VLDLR, RAB22A, UTP23, ELOVL6, RPRD2, TAF7, AP1G1, DYNLRB1, TRIM22, CIP2A, INO80D, STXBP5, ORMDL3,
NSD2, CAMLG, TGFBR1, S100A4, NFATC2IP, CDK8, EGFR, PCDHA11, MAP3K9, MBD5, ABHD5, FOXF1, MRPL43, MKRN1, NCEH1, PTBP3, CAMK2D, B2M, KLHL8, LIMA1, USP3, TUSC2, MRGBP, MAPRE2, SMG7,
LITAF, CLDN12, PCDHA12, IPO5, DLC1, NPTN, HOXD13, IL1RAP, ANKRD40, NCAPD3, DDX3X, USF3, ETF1, AC093884.1, AC012184.2, ASF1A, DERL1, RECK, UGP2, AGPAT3, ABCA1, CREB3L2, RNF19A, PAX6, CEP164,
TACC1, SOX4, FAM13A, KIF20A, PABPC4L, MARCKS, CKAP2, TIGAR, YME1L1, CBX2, MOSMO, TENT5B, EPHB4, OXR1, DENND5B, CAMTA1, MPDZ, ITPR2, SH3RF1, FOXJ2, TGIF2, RTN2, PRP4K, MSI2, RCOR1,
KMT2D, ONECUT2, LRCH1, RUFY2, ING3, RYBP, MXI1, SOX12, CEMIP2, FOXN3, ACADM, RHEBL1, CDK17, ASB7, IDS, AGK, ZFP82, PPP1CB, JRKL, DDHD1, LBR, RETREG3, TTPAL, SVIL, PRKAG2,
TRPS1, TRIP10, VASH1, TLE4, STARD4, LRRC58, RAB5B, PRCC, NABP1, FBXO21, TCF7L1, CDC37L1, EFNA3, PDHX, ITPRID2, DHX33, SLC39A14, RNF217, UBA3, RAP2B, ATG14, MYCL, ZNF260, YWHAQ, ITPRIPL2,
XIAP, RICTOR, RNH1, AL135905.2, FIGN, GIGYF2, MORF4L1, FOXQ1, FEM1C, MTERF4, MAPK7, ARSJ, MRPS10, BCL7B, GJA1, ST3GAL2, RCAN3, CERS6, WIZ, SIN3B, CDC23, MECP2, BID, CPNE1, ZCCHC14,
EREG, LRIG1, SEC23IP, MACF1, ZBTB37, S1PR3, ZDHHC20, F2RL1, ENC1, PAFAH1B2, RMND5A, AP001273.2, SIRPA, CDC42BPA, PAICS, SQSTM1, RLIM, PITPNA, POLR3G, ZNF484, SUGP2, SH3BP5, MFF, XPNPEP3, RAD23B,
WDR1, FOXG1, MASTL, CTNND1, AP1S3, TMBIM6, PPP1CC, CSF1, GAP43, NKIRAS2, ABCE1, DDIAS, ZNF292, VKORC1L1, QNG1, RABGAP1, NEK6, RBM24, MKNK2, GAK, E2F3, ATP2B4, SPRY4, DENND6A, CD46,
ANKRD17, CILK1, MACROH2A2, SEC16A, STX16-NPEPL1, KCTD12, BMPR2, UBQLN4, PANK1, SPTLC1, KTN1, ABL1, KIRREL1, FOSL1, RMND1, PCDHA9, STK24, KLHDC10, ADAM9, HYCC2, SMIM14, GABRA4, CBFB, ZBTB14, BBX,
ZFP91, ITGA2, JUNB, IPO7, DNAJB9, SMAD5, TBL1XR1, SKIDA1, HIF1AN, MGAT4A, SURF4, ATP6V0B, ST6GALNAC3, WAC, AL139011.2, DHTKD1, NFAT5, GIPC2, H3C2, SSX2IP, SPATA7, SERTM1, ITFG1, TET1, HACD3,
SLC38A1, PLPP1, ANLN, FGA, HIPK1, MARK1, ZNFX1, SARAF, TRIM37, IPO9, ATAD2, GEMIN4, CELF2, FXR1, PTAR1, HSPB6, SLC39A10, PUM2, TIPRL, TRIM33, CDCA7, PDPK1, SCAMP2, CSRNP1, ZFAND3,
OLA1, AKAP13, AHNAK, RPS10-NUDT3, FAM135A, LEPROTL1, CEP44, MAN1C1, C12orf75, CREBL2, HMGA2, EHD3, ERBIN, STK38, CDC42SE1, ATRAID, WNT5A, TNFAIP3, ELAVL2, ZNF18, AMER2, CORO1C, MAP9, OTULIN, UTRN,
CIB2, COX11, SLC36A1, KRABD5, BMP6, ARID4B, MSANTD4, USP16, PTPN3, MAST2, ZC3H12C, THRA, ATXN7, RTCA, PTPRD, ACADSB, MCL1, ELMO1, EIF5, AKIRIN1, APBB2, MFN2, FZD6, PRKCH, SORT1,
AP001931.2, GNB1, NEDD4, ZNF554, MED12L, PREX2, NR4A2, LSS, ANKH, FGD4, PPM1G, AC073612.1, ARMH3, RASD1, HDAC3, RPS6KA2, GRAMD1A, L2HGDH, USP42, CNOT1, CNOT6L, ZFHX4, PDCD6-AHRR, SLC7A6, UNKL,
NFE2L2, IRX3, TRPM7, NUCKS1, MTF1, GPD2, SFRP1, FBXL5, S100A11, NAPA, RBM34, ZNF354B, HSPA8, MAN1A2, RAB11FIP4, SEMA6A, POGLUT1, PCDHA3, TFAM, FERMT2, CCND2, XRRA1, TIMP2, ATP2A2, NETO2,
TSC22D1, CA12, DENND5A, HTR2A, CDC50A, C19orf12, CD164, TNFSF11, KLHL36, IGF2BP1, CPEB4, DDX20, CYB5R5, GRB10, NR2C1, MAPRE3, RNF38, RAB5C, DYRK1A, RBFOX2, INPPL1, ZMYND8, OAS2, DCUN1D3, PRMT2IP,
CLIC4, SNRPN, RNASEH2B, CEP350, CLDND1, INHBE, PCMTD1, UBE3C, FZD3, ZNF239, TANC2, RSRP1, MOB3A, CDC27, MAP3K12, COMMD6, ACER3, FBLN1, PEG10, ANKRA2, DDX5, ENTPD4, PROSER3, ATP6V1G1, CELF1,
SLC7A5, PITX1, LAMC1, KAZN, LIF, UBXN4, ETS1, KMT2E, VTA1, ARL13B, UBTF, SPART, NUP210, ZNF724, HP1BP3, TBCEL, LIMD1, WIPF2, CCNT1, CERS2, OSTM1, BCL10, RASGEF1A, DCAF8, ATP2B2,
ZFYVE21, EZH1, C2orf69, PAN3, PPP3R1, GIGYF1, SLC9D1, EML1, CGNL1, MOB1A, TSPAN13, POMT2, CBX8, SKIL, CPPED1, PKD2, CNNM4, SYNJ2BP, AL035461.3, DMTF1, PRKAA1, SGPL1, BLNK, TRAPPC14, EXOSC3,
MYCBP, PABIR2, ARL1, NCKAP1, NHS, RAP1B, ENTPD7, PHLPP2, ZNF217, FOXK1, RSL24D1, ARL5A, RSF1, RNF24, SLC35F1, UBE2G1, RCE1, ITGA4, GTPBP10, E2F6, CASP2, CACNA2D1, FUCA2, ENAH, TAF5L,
SNAP23, ARF6, DNPH1, MYLIP, CRCP, LAPTM4B, GOSR1, SRPK2, TSHZ3, LDLRAD3, API5, DYM, RAB18, LARP1B, TSC22D3, DEF8, ADD1, GNAQ, HK1, ZYG11B, UEVLD, LAMP2, NFE2L1, ANO5, TMCC3,
JAK1, NUFIP2, KPNA3, DYRK2, TNS3, MAL2, IRF1, BCOR, COIL, GID8, IQSEC2, ZNRF2, SPIN4, TGOLN2, CACNA1E, TBC1D2, THRB, KIF14, ZBTB41, ERBB3, TMF1, GOLGB1, DENND4A, STRADB, LTBP2,
ZNF202, RAB35, EIF2S1, RNF215, PCID2, MEST, ZMIZ1, RNF216, OSBP, SASH3, DSP, ATP1B1, DSTYK, ZFP36L1, SETD7, CREBBP, PPP1R9A, ZNF638, MRPL17, AL445685.3, DUSP3, SIK2, NOM1, G3BP1, FAAP24,
SLC25A44, ZNF827, POPDC1, ABHD13, C19orf47, PBX3, FHIP2A, SCARB2, AGFG2, EIF5B, GPR157, CENPQ, FBLIM1, CDK6, PUDP, SYNCRIP, PEAK1, NBEAL2, TGFBRAP1, USP30, SRI, DSN1, LASP1, KMT2C, ZNF717,
NPLOC4, RHOC, PHLDB2, MRPL24, AKAP11, AHCYL2, PGM2L1, GARS1, GRSF1, AC124312.1, TENT5A, F11R, TSPAN9, GLO1, NPAT, TAF9B, SH3BP4, RBPMS, HIP1R, SS18L1, DENND10, SFXN5, MRPL19, ASXL2, FN3KRP,
DENND1A, ERLIN2, INIP, AHCTF1, TRAM2, PDF, ARHGEF18, ERI1, DPP8, CPEB2, C11orf71, LHX4, SH3BGRL2, AAMP, MIER2, REST, BTG2, TMEM50B, MAF1, MIER1, LSM11, FN1, SMARCA5, DBT, OSBP2,
HBP1, ZNF483, COL1A2, PDK3, MTDH, UBL4A, TMEM25, IFNGR1, BTBD1, RRN3, PPP6R2, KIAA1191, ZNF516, ENTPD5, SLC2A4RG, CREB1, NCOA7, DTD1, PRKAB2, SLC9A6, QSOX2, MAPK4, E2F5, SLC38A2, TBC1D20,
KCNE4, RPIA, CARNMT1, OSBPL8, CPEB3, GPR37, PCDHA10, ST3GAL1, CELSR2, SLC16A9, RHOF, PKN2, SNX17, BACH1, SERTAD2, SUSD6, ZNF823, WDR33, MAF, GMDS, PHTF2, ZFYVE16, SGMS2, GINS1, HELZ2,
TVP23C, KANK2, TBC1D9, KPNA4, ZNF106, DNASE2, SYNE2, SELENOI, GBF1, SMAD3, PHF23, CREBRF, PTPRF, L1CAM, PLCXD3, SMAD7, WDR82, SSR2, TCF12, TMED5, RASL11B, CEP192, CBL, FAS, DIP2C,
GLRX, SPTBN1, COL13A1, SLC12A2, CSNK2A1, TMEM255A, HAUS8, PDPN, CANX, DIDO1, KLHL2, SLC24A3, CYB5B, SEMA7A, SYNGR3, ARHGAP1, MAT2A, ITGB8, MTMR9, CCNG2, ZNF587, ATP13A3, RAB11A, KIF23, ECE1,
SDC2, PHACTR4, METAP1, BCAT1, SPRED1, LAMP1, ACAP2, COX20, RSBN1, EYA4, PURB, RB1CC1, LUC7L, EFCAB14, MKLN1, KLHL12, PLCB1, AFP, JRK, MATCAP2, CCNE2, TANC1, ZDHHC17, TLCD3A, ARID4A,
IGFBP5, SEPTIN2, MMRN2, SLC33A1, CNOT6, AC015813.2, PPP4R3B, CCNI, UNC93B1, AXL, EMSY, TMEM127, RAPGEFL1, KIAA0513, YTHDF3, YWHAZ, SAR1B, KCNK1, THAP2, PPP4R2, SENP1, PACS1, CENPF, SATB2, SWI5,
PTPN2, VPS13D, PSME3IP1, PIK3C2A, GMFB, RPS6KA3, NUP42, SNX30, STMN1, YPEL2, CAPZA2, NBL1, BAG1, RNF145, ZNF282, CCPG1, AQP3, SMARCC1, MID1, PXYLP1, RC3H2, RNF34, TMCC1, FRYL, ATP6V1D,
LONP2, GMEB1, CAPN2, AC093155.3, TENT5C, FJX1, DORIP1, CAB39, IQCK, INTS5, ARL4A, ASPH, AMPD2, SLAIN2, FOXO1, RBM20, NPY1R, RNASEL, TIMM10B, PKNOX1, EP300, DYNLT1, ZFP36L2, CRYBG1, IQGAP2,
VAV3, LDLR, RPL15, BUB1, TAF6, NUP50, MLXIP, STX16, ZNF468, AC097634.4, MBTPS2, SH3D19, HNRNPU, FCHSD2, TNFRSF10D, SGTB, BTF3, SOD2, TBC1D32, MICU3, SLC25A27, REEP3, KLHL21, COL1A1, STK17B,
SSH1, DUSP2, MTFMT, PRCP, DAZAP2, RAB12, CXCL8, COPS8, FAM199X, TET3, HCLS1, P4HA3, UGCG, CHRAC1, PRKAR2A, PCDHAC2, PANK3, CEBPZOS, CFL2, TSC1, STRIP1, STARD10, EID2B, ZNF800, CTTNBP2,
PELI1, BAHD1, QKI, ADAR, UBQLN1, DUSP22, FAM177A1, MAPK1IP1L, DLGAP1, MBTPS1, ELK4, NCAPD2, VPS13A, MAP1LC3B, RAP2A, DCTN6, AFF1, NIPAL1, FKTN, GBP3, EFNB1, BECN1, CYP20A1, SLC2A13, SLC2A4,
AVL9, CEP170, FBXO28, PPARD, ANKRD9, PLPP3, SLC30A10, TRIM8, PLEKHB1, IQSEC1, SF3A1, PCDHAC1, TRIB3, ZBTB7A, RSL1D1, MAPRE1, ATG2A, SPOPL, ARHGAP5, CSDE1, TMEM106B, UBA52, EZH2, ZNF714, TMEM256-PLSCR3,
GNAI1, RBM12B, DCTN5, TP53, PIGK, TMEM200C, ZNF2, DPY19L1, TMEM123, NRBF2, SYNPO2, NUP98, ATP11A, FCMR, CCT2, CELSR3, PTP4A1, EXTL3, PAQR5, PMP22, MVK, FLOT2, PIGY, THSD4, PDGFC,
IDH1, TNKS2, PPIB, NUP107, MBP, APLN, CMPK1, NAGK, PRXL2C, TNPO1, KIF5B, SERP1, M6PR, FAM169A, UBE2D1, RNPC3, SLC8A1, SLC41A1, TRIM13, ANGEL2, NLK, SSR1, IPMK, RAF1, CRLS1,
RAB3B, NUBP1, CLUH, HNRNPL, EDA2R, UBE2Q2, MTHFD1L, BTBD3, PTPN12, ANKRD34A, CSNK1A1, SLC17A5, FZD5, SAP30BP, MRTFB, B4GAT1, C3orf38, NIBAN2, ZFHX3, USP31, SHE, GATA6, PLAU, NRARP, HNRNPUL2-BSCL2,
VEGFA, XRCC6, USP21, CLPX, CD69, VRK1, BMP2, TRNP1, WFS1, ZFP1, UHRF2, NIN, LIMK1, WWC2, CHSY1, PLEKHO2, TTC9, SNX27, ARPP19, FBN2, KIF1B, GNPTAB, CHD2, CTDSPL2, FAF2,
CCNT2, PIKFYVE, GDF11, ZNF770, EEA1, RPP14, ARMC8, LPXN, DENND1B, BET1, BTG1, BICD2, EPAS1, STAM2, SET, RIMS1, SDC1, VGLL3, FBXW2, PREX1, RPS6KA4, ZNF652, RRP15, ARSB, ATG101,
SALL1, PCDHA5, PERP, AZIN1, SRSF11, PTPN4, RAB31, FRS2, PCDHA4, VPS29, HEG1, KIT, TIPARP, CBR4, NEFH, ALG2, PARP14, SNX25, RGMB, RAD51AP1, AL163636.1, SMURF2, GOLM2, DCUN1D4, PTPN1,
SPTAN1, CD59, CSRNP3, POU2F1, CEBPB, ENSA, GNB5, ZNF444, POLD3, NPTX1, BCL11B, RNMT, DNAJC10, LMAN1, FSTL1, TMEM185B, EIF4E2, ZNF627, DDX17, LCORL, NHLRC3, RBBP9, FOLR1, TM2D2, CMTR2,
ZDHHC1, MRPS16, BNC2, PRRX1, KLHL23, CNR1, CAVIN2, KIF13A, TMEM9B, NT5E, RUFY1, AMD1, FBN1, UBE2W, CYTIP, CHD1, RFFL, SIK3, TADA2B, TCF3, NAPEPLD, TXNDC5, RPL22, DDX19A, TPPP,
PLSCR3, TOPORS, CDS2, ANAPC11, CSTF2T, ADGRF5, CIRBP, GPR137B, ZNF264, SIRT5, FICD, STRIP2, TMX3, SLC48A1, HMGN4, RHOT1, DMXL1, SPATS2, EEF1G, IKBKB, NUS1, ZXDA, ZNF70, ALPP, ZBTB18,
SMAD2, IFIT5, PIAS2, ZNF417, SCAMP5, DLG2, FAM107B, KBTBD8, SMC1A, CHURC1, FRMD6, TP53INP1, ADAMTS1, GALNT4, ZNF445, PRKACA, AASDHPPT, MED13, URI1, EEF2K, CXCL6, PRNP, HTD2, AP3D1, GNS,
CYBA, PURA, TBC1D15, MTPN, BAZ2A, DPYSL2, CIC, PRKX, RIMS4, MAP3K3, GUCD1, PBXIP1, RAB23, NAA40, PCDH10, C2CD2, ZNF789, SRSF2, LZIC, ZFPM2, GCNT4, WEE1, SHCBP1, OCIAD1, MGRN1,
ZBTB5, GKAP1, MLLT1, CRTC3, RFC1, SERPING1, AKR7A2, PRKACB, ARHGAP12, FBXO31, CAMSAP2, CCDC25, LHFPL6, GOLGA1, KLF11, ZFYVE9, GPATCH2L, PDE7A, ARF5, PAPOLG, NCOA1, HEATR5A, MOB1B, SLC11A2, ATP6V0E1,
MINDY3, FMNL3, RRAGD, TSKU, RANBP2, PLK3, MIGA1, PLEKHA3, TSPAN14, HOMER2, ULK1, FRAT2, TATDN2, ANO6, CTSS, TAOK3, MSTO1, CDIN1, UBR3, OTUD3, RP2, USP28, COA5, AK4, DDHD2,
LYSMD1, TLN2, CYBRD1, EMCN, MIER3, SDCBP, BOD1L1, FZD7, FAM117A, CHD6, DNAJC27, PTK2, CDC73, MBNL2, CSGALNACT1, NDEL1, LRATD2, EFNA1, APOOL, ATXN3, AL121758.1, NRAS, SAMD9L, EPHA4, ARMCX1,
PBRM1, ZNF566, RBM38, ZNF337, CBX1, SENP5, FBXW11, TJP1, PNMA8A, NUP43, TRRAP, KDM5A, RAPH1, SLC7A2, SNX8, TGFBI, MYL12A, ENO2, FOXK2, BTBD10, CCDC88A, RAD21, CERCAM, KHNYN, AL139300.1,
SMARCD2, EPM2AIP1, SPRING1, OSBPL10, SNRPD1, FGFR1, SEC22C, ASAP2, PCDHA13, LYRM4, PRPF4, PANX1, OTX1, THAP1, WNK3, GAB1, SLC30A7, NBEAL1, PDRG1, CROT, CEP97, TPM3, SIKE1, ANKRD1, SLC60A2,
RRAS2, FYCO1, GINS4, EEF2, TBL1X, YAF2, MTCL2, EIF2AK2, BCL2L2, TSPYL1, SYT16, WASF2, OSBPL11, RB1, NPAS2, BCL2L1, CHML, PHIP, AFF3, ATL3, CCP110, MCM3, CUL3, FAM13B, PPT1,
EIF5A2, SUDS3, APP, FAM8A1, GPAM, CEP43, TAL1, SAMTOR, TRIM3, LRPAP1, SLC31A1, SPAG9, AGTPBP1, EMC10, FOXP1, TPM4, DPP9, PPP3CB, SOBP, DIP2B, SRFBP1, GLRA3, TBC1D17, NEDD4L, TOMM20,
ZIC5, RPA2, RAPGEF2, NPHP3, EIF4EBP2, RND3, SLK, BRWD1, RNF141, FASTKD3, ADAT2, REEP5, GTPBP2, KIAA0232, MKI67, SLC45A4, ACBD5, SCAF8, AGO2, PRKDC, TXN, SH3PXD2A, FNBP1L, PLEKHA1, FOXJ3,
TES, TRAPPC3, NUP160, POFUT1, OTUD1, NEBL, C18orf32, MYADM, UBE2D3, ASB1, FKBP14, SLC71A1, COX7A2L, ZNF681, DCP2, KATNAL1, DMD, SESN3, HECA, SPTLC2, NAA50, PRUNE2, SAFB2, TEAD1, ALDH9A1,
LHFPL2, TXLNA, NCKAP5, TGFBR3, IL17RD, FLRT2, NUP58, SEC11A, PPM1A, KIAA0930, DCK, MAP3K7, DDI2, SHMT2, IP6K1, KCTD9, CALM1, RBBP7, MAT2B, DNAJB5, POLR3K, POLR2F, USP54, SLC7A11, BAMBI,
MIMS1, NEK8, NAA30, TPRG1L, MMP2, CNOT4, SNTB2, ARHGAP18, ARNT2, AL445524.2, GNB4, TRAPPC10, KIAA1143, CCDC137, JCAD, CAPRIN2, ERAP1, NRBP1, GPATCH11, JPT1, NCR3LG1, ZNF776, SPTY2D1, LCOR, KLHL15,
CHD4, AKAP5, AP5B1, BMP2K, HELZ, CTSA, F2R, CARD8, MANBA, JAM3, C5orf22, ATXN1, ANXA2, SETD2, MAPK9, USP25, RASA1, ARF1, CHAF1A, PNPLA4, SLC17A7, VEZF1, AC087721.2, ERGIC2, ARLN,
MLLT11, GABPB2, HYCC1, C6orf141, RAB1A, GPATCH2, IRF4, RASSF5, SRSF1, DEPDC1, ATG5, SMG1, SRD5A1, PLXNA1, TANK, GPR137C, SMOC2, UBE4A, ACP1, FOXA1, CNOT12, SOX7, FAM110B, RAB21, FNDC3A,
PDLIM5, WDR43, HMGB1, PDZD8, PPP2R2A, PPP1R21, ADARB1, EPHA5, FHIP2B, PXK, GOLM1, RAB8B, YOD1, CNEP1R1, RAI14, NEDD9, DOCK4, UBE3A, NPEPL1, PLSCR4, SREK1, TAF4B, OXSR1, NAMPT, NKIRAS1,
PRXL2A, PPP3CA, TIMM10, BUD23, ZBTB8A, MAP3K14, MSMO1, YES1, PAG1, HIPK3, CYLD, THUMPD1, KDM5B, CRK, MAGEF1, CMKLR1, HIPK2, CLSTN1, POLQ, ATP8B1, CCS, OLIG1, PSMG2, TWF1, S1PR1,
MCFD2, PGP, CRIM1, N4BP2, F3, GPCPD1, PHF6, SEMA4C, USP24, CHIC1, SUMF1, FOXP4, BHLHE41, TTLL5, NBEA, SIRT3, DPH6, CAAP1, AKTIP, KHDRBS1, DEDD, UNK, TAOK2, USP12, SYAP1,
BTBD7, APPL1, RABEP1, SEC23A, TNFAIP1, ANKRD11, PIP4K2A, KLHL24, GNPDA2, ACVRL1, GPR63, CDC25A, BRD1, ZWINT, NHSL3, RELL1, TRIOBP, HNRNPH2, DGKE, ZNF236, PLAG1, ZDHHC9, IGFBP7, GINM1, HABP4,
CCNF, SNAPC3, CALCOCO2, FAM3C, NAP1L5, MED17, ZNF148, CDT1, SLF2, VCPKMT, CIAPIN1, PCBP2, PDGFB, ATF5, BCL2L11, TNRC6A, ATF6, LIN28B, FEM1B, DNAJB6, ARIH2, DUSP16, KIF5A, SUCO, PDPR,
STAT3, GNG12, SLC30A1, CLDN11, CALU, TSC22D2, PPP6C, NACC2, CTCF, UPF3B, ADAMTS5, IGFBP3, LATS2, BFAR, IQGAP1, HERC1, GGT7, ZC3H7B, MRPS25, MRE11, SRPK1, TRIM71, CBX5, AP1S1, GID4,
EPS15L1, ACIN1, SP4, SLC6A8, RGS4, DNMT3B, KIF3C, CLIP4, FASTKD2, GPBP1, HDGF, DENND11, SHOC2, GABRA1, LYPD6, AQP4, TBX19, TAGAP, KMT5B, NPNT, AP2B1, SCYL2, PCDHA2, CAV2, SKI,
EGR3, SMURF1, POGLUT3, TMEM242, LAMTOR5, CX3CL1, RNASE4, NR4A3, SLC50A1, ROCK2, ENPP5, ATXN1L, ZBTB47, ANKFY1, CPOX, ZNF697, ESR1, SREBF1, APBB3, DSEL, MTMR3, COQ2, LUZP1, AMMECR1, ACVR2B,
HOOK3, TMEM138, PVR, DDAH1, LRP1, RPN1, SCML2, TRIP11, ZNF134, CD109, MTURN, TRAM1, SNRK, SLC46A3, TXNIP, RASGRF2, POC1B-GALNT4, CLOCK, TMEM168, PLEKHA8, ADIPOR2, EGLN1, CDC123, SNX9, AKAP9,
RBSN, ZNF320, ZBTB43, LEPROT, RUNDC1, USP33, ZNF621, ICMT, OPALIN, SLC4A7, ABL2, AC026464.6, RNF6, CETN3, CEMIP, STC1, PDE4DIP, WDR26, TRIM36, KBTBD2, DPY19L4, ATP1B3, AC118553.2, CAPN15, HIF1A,
ZDHHC21, MINDY2, PPARA, ELOA, PRRG4, SLC12A7, PRRG1, PCDHA6, ZNF473, CD200R1, PRKAR2B, SLC25A13, GRPEL1, PDE3B, NANOS1, SFMBT1, SLC43A3, SMAD6, GRB2, HK2, FUBP1, VPS13C, CDCA4, RUNX3, USP32,
MAPK8, ACTR2, MEX3D, KIF3B, NTM, ZNF12, MARCHF8, REV3L, C11orf58, PSD, POU2AF1, SERPINE1, ANKRD13C, PAFAH1B1, MDFIC, LAPTM4A, CHTOP, CCNJ, TMEM245, TMED8, TBX3, UBE2Z, RAD1, TMT1A, ERH,
ARRDC1, TUBD1, LDLRAD4, TNRC6B, USP46, TNFRSF21, CMTM6, CREB5, EPDR1, GCOM1, GRHL2, CPSF6, H6PD, PKIA, SEC14L1, DMWD, IGF1R, RBM15B, RPS6KA5, HMOX1, ZNF398, SLC2A3, NCOA5, MARS1, HS2ST1,
MBD2, BICC1, GPR176, SULF2, MINK1, HMBOX1, CLASP1, BNIP2, CABLES1, SMIM13, PECAM1, ATG12, ZNF503, FAT4, DNAJC5, MARCHF7, RBM12, NT5DC3, RBL2, SNX12, PDZD11, IGSF3, ALG6, VCL, FASTK,
SLC9A2, RETREG1, ITPKB, SLC35A5, SLC22A23, RAN, SERBP1, SEPTIN9, AP5M1, NSD1, KLHL28, TIMM17A, TEK, RDX, PCDHA1, CHD5, VANGL1, GXYLT1, KCMF1, CSNK1G3, IKBIP, SOS1, PELO, MBNL3, BRI3BP,
KDELR2, PPP1R3B, CDC5L, FAM91A1, CD274, SIK1, GUCY1A1, KIF5C, PCDHA7, GATD1, MRI1, NMD3, GULP1, AP5S1, LRRTM2, SAR1A, CHMP3, KANK1, EIF4G3, KTI12, PPP1R26, DBN1, MOSPD2, MYO5C, ADGRL2,
INPP5F, UBC, ZNF614, LIX1L, STX6, ABT1, GAN, SMAD4, PKD1, ESYT1, SOCS6, IL6ST, NUAK1, AMPD3, ATG16L1, UTP11, NUSAP1, ACOX1, SEC62, EGLN3, PPM1L, ANKIB1, SLMAP, FCF1, TPM1,
ZKSCAN5, SESN2, MAK16, TEDC2, VHL, IFNAR2, MAML2, PDGFRA, HIC2, PDCD10, ARL4C, LPP, TSR1, ISCU, WDFY2, MIOS, DOCK9, CCSER2, PHF1, BSCL2, EIF4G2, ERC1, WDFY3, TMEM267, CASP3,
CHD9, NDRG4, SHANK2, TFPI2, NUCB1, CIT, MAP3K5, SLITRK5, MIDN, ABHD14B, EFNB2, RHOA, DGKQ, SOCS4, ZNF367, PPP1R12A, DERL2, MCF2L, KMT2B, RPL37A, MYCN, ZNF3, UBXN7, RASA2, SOWAHC,
RORC, CPSF2, OTUD4, ZXDB, NPC1, KAT6A, GNL3L, PLAGL2, KCNJ10, CRY2, H2AZ2, STK10, CASP8, SEPTIN11, TMEM243, SCD, CADM2, UNG, ZHX2, HSD17B7, PHYHIPL, MIS12, NAV2, EPRS1, MIDEAS,
PHAF1, RNF149, MEF2D, CNOT7, AP1S2, UBE2V2, FECH, NOL4L, PLXDC2, CALD1, PARD6B, MDM4, MYO5A, ZNF597, OIP5, PSD3, DESI2, ZRANB1, COG8, DEK, TIMMDC1, EDEM1, MAFG, RNF13, NFIA,
BCAS2, MCC, BTN3A1, UBR5, ARCN1, RAP2C, DAB2, ZMPSTE24, SH2B3, CYB561D1, PSME3, SSH2, RAD17, TBC1D8, COMMD3, MTMR2, SFXN2, GPR156, ZC3H6, AC074143.1, FOXC1, PDK4, AGO1, SHTN1, AP4S1,
TLE1, UBN2, PTP4A2, SLC39A6, NIPA1, RAPGEF5, ARHGAP35, PANK2, SCML1, FAM219B, PDIA3, SYK, GCA, CYP26B1, BMAL2, JARID2, ZNF385A, CDH1, PDS5A, RGS2, ZBTB4, NKX3-1, NECTIN4, ORAI1, SEPTIN7,
CCDC14, TTL, APEX2, NRIP1, UBE2B, PFN2, TNRC6C, PPP6R1, INSIG2, P2RX4, DUSP4, MAPK1, SMOC1, TSPAN12, SAMD12, ZNF207, UHMK1, SPARC, PPP1R12B, SV2A, RAB10, MEX3C, ENO1, IFNAR1, LMNB1,
KLC1, YY1, BTG3, LRP2, PLEKHB2, ZCCHC2, NKTR, CDYL2, CHRM2, TVP23B, SYBU, CDK2AP1, AFF4, UBR1, RERE, MBNL1, MTHFD2, COG3, CEP57, TGFBR2, ARHGEF3, ACSL4, LYRM2, PRPF40A, STK35,
LMBR1, KRT10, XRCC2, PRRT3, LBH, C5orf24, SLC16A6, KLHL7, LANCL2, MYZAP, KDM6B, GPN3, KLF10, RUNX1, PIK3R1, POLE3, ZBTB34, IREB2, NCK2, DST, GNAS, LRP12, ATAD2B, XRN1, PPP1R15B,
INTS6, CASP7, TMEM167A, DHCR24, CRYBG3, AHRR, NUP62, ECI2, AREL1, PCNX1, CCDC86, PTGES3, GATA3, TLCD4, HAUS2, RSU1, EPHA7, NCOA3, TMEM70, ZNF200, FEZ2, FAM53B, SREK1IP1, LCP1, PRLR,
PAK6, WNK1, PFKFB3, CCDC50, SORL1, TGFB1I1, TNFRSF10B, APCDD1, SH3GLB1, ZNF695, HCCS, CCDC71L, LAGE3, SYNM, GNA12, LTV1, PDCD1LG2, MLLT10, EIF4A2, SLC23A2, CAPN7, LXN, ALPK3, SLC40A1, SLC10A7,
SPECC1L, CACUL1, LARP4B, DHDDS, SFT2D2, ZFYVE26, CITED2, AAK1, SGK3, JOSD1, ARHGEF11, DOCK5, KCNJ8, DNM1L, CNOT8, ANKRD52, NUP205, CAPRIN1, COL4A2, FOXRED2, MARCHF6, RAMAC, IRF9, DYNC1LI2, TBC1D24,
KPNA2, DDX21, FRMD4A, FZD4, ZNF180, MYNN, MGST1, CUTC, IFRD2, CEP120, GIMAP8, TARBP1, ARL8A, RAB11FIP5, HMGA1, RFC3, TERF2IP, ZKSCAN8, NEU3, RAPGEF1, ANKS1A, ARL6IP5, DUSP6, RBL1, SLC67A2,
DMRTA2, UBE2E2, PRR11, FAM3A, LARP1, GIT2, FCHO2, LIN7B, GRK3, AGFG1, ETNK1, PPP4R1, SRSF6, LAMP3, S100A16, ARHGAP29, SHPK, SSU72, YAP1, ZNF680, CGA, FAM222B, ARHGAP42, RGS5, PFKP,
PEX5L, CUL1, WDR37, RAB4A, PBK, ITGB1, NID1, MAPK8IP2, FYRD1, MYO9A, SLC25A36, HOXB3, SNX11, EFR3A, URGCP, NRP2, GCC2, LRP8, KIF1A, BLOC1S5-TXNDC5, FNDC3B, NXPE3, DDOST, KLHL20, MED13L,
AP002990.1, SLC39A9, GRIN2A, KMT2A, ZNF624, SRXN1, PKMYT1, SRSF10, DPH1, PNP, ST6GAL1, CPS1, PTPRB, AEN, NXF1, MTMR12, ZNF318, CERK, LUC7L3, SRGAP1, CORIN, VMA12, BRMS1L, SLC25A43, LCLAT1,
HECTD2, MORF4L2, SCAMP1, ATF2, MAP7, LDLRAP1, LYSMD3, ITM2C, BTAF1, MMP3, RNF128, PTPDC1, MYO1E, MLLT6, SLTM, ADAM19, ALDH1A3, ANKRD29, LRRC57, PGAP1, CDC40, SH3GL3, ACTR1A, MEAK7, YTHDF1,
LONRF2, ZNF280B, NOL9, FBH1, PTK2B, IPO8, PEX19, ELK3, GEN1, LPIN1, CAMTA2, SCARA5, PCDHA8, SDE2, ADIPOR1, PPP2R3A, PNKD, NTN4, ITCH, AC244197.3, STK11, CCN2, SETD5, FIGNL1, HAPSTR1,
CDKN1A, PPP6R3, BBIP1, LIN7C, MPHOSPH8, PCNP, LINGO1, FBXO10, STRN3, CKAP4, SOCS7, PMAIP1, FZD2, SAMD8, CTDSPL, ATP6V1B2, ADGRD1, TMEM183A, SERINC1, IRS4, ABHD2, PALLD, JMY, PRDM2, COQ10B,
ZSCAN25, RACGAP1, MFSD8, ADO, GOLPH3L, COPS2, INHBA, DCBLD2, TMEM64, OCRL, ANKRD50, CTNNA1, PON2, HMGB3, BCL9L, ABI2, PTGFRN, ATPAF1, SLC35F5, CAMK2N2, CD2AP, CCND1, ZNF791, PAPOLA, SUMO2,
CCDC93, PIP4K2C, WWP2, SRSF12, NR2C2, OXA1L, NUDT3, RAB11FIP1, AFG2A, ATE1, TFPI, MED7, PLS1, SNX16, MSL2, RC3H1, ARFGEF3, STX17, BPNT2, TMEM68, STRN, FAM107A, NR3C1, RMDN3, MAP3K1,
PSAT1, RCCD1, ATG2B, TCF7L2, PHACTR2, TMEM100, SLC5A3, TAX1BP1, ETV1, TMEM131L, GPR107, PXDN, PTGER4, NIBAN1, LGALS8, RORA, TMEM192, FBXL3, ZNF805, RNF150, TOLLIP, MYO19, LAMTOR1, STOM, RIT1,
SAMD10, FKBP1A, TIA1, FADS1, CCDC186, MZT1, NPM1, PTEN, METTL4, ACVR1B, GABPB1, PATL1, FBXO9, GK, MME, CMTM4, LIMCH1, JADE1, NFIC, UGDH, ZNF512B, E2F1, U2SURP, AFDN, MAP3K20,
OGA, PLXND1, GCNT2
